Organism: Rattus norvegicus
Source: miEAA, miRWalk GO mature

microRNAs (3):
rno-miR-125a-5p, rno-miR-125a-3p, rno-miR-455-5p

microRNA set: GO0006910 phagocytosis recognition
